Transcription factor: PHOX2B (paired like homeobox 2B)
Species: Homo sapiens
Database: TFLink, small-scale evidence

Targets (5):
- ALK (ALK receptor tyrosine kinase): inferred by curator [TRRUST]; PMID 20957039, 29087512
- DBH (dopamine beta-hydroxylase): chromatin immunoprecipitation assay, inferred by curator [GTRD, TRRUST]; PMID 27924024, 16280598, 15888479, 29087512, 11034547
- MSX1 (msh homeobox 1): inferred by curator [TRRUST]; PMID 18201699, 29087512
- PHOX2A (paired like homeobox 2A): chromatin immunoprecipitation assay, inferred by curator [GTRD, TRRUST]; PMID 29087512, 27924024, 15888479
- TLX2 (T cell leukemia homeobox 2): chromatin immunoprecipitation assay, inferred by curator [GTRD, TRRUST]; PMID 20044949, 16402914, 17505528, 27924024, 29087512
